Organism: Gallus gallus
Source: Gene Ontology annotations
Aspect: biological process
Evidence codes: IEA electronic annotation

Genes annotated directly (2):
- CHRD (chordin): involved in, IEA
- PROX1 (prospero homeobox 1): involved in, IEA

Further genes annotated to more specific terms (2):
- TBX20 (T-box 20)
- NOTCH1 (notch 1)

GO term: venous blood vessel morphogenesis
The process in which the anatomical structures of venous blood vessels are generated and organized. Veins are blood vessels that transport blood from the body and its organs to the heart.
Identifier: GO:0048845
Synonyms: venous morphogenesis
Parent terms: is a blood vessel morphogenesis; part of venous blood vessel development
Child terms with annotated genes: coronary vein morphogenesis (1); pulmonary vein morphogenesis (1)
